Organism: Xenopus laevis
Source: Gene Ontology annotations
Aspect: molecular function
Evidence codes: IEA electronic annotation

Genes annotated directly (1):
- mlycd.S: enables, IEA

GO term: malonyl-CoA decarboxylase activity
Catalysis of the reaction: malonyl-CoA = acetyl-CoA + CO2.
Identifier: GO:0050080
Parent terms: is a carboxy-lyase activity
